# ZNF85 (zinc finger protein 85)

Organism: Homo sapiens
Source: ChEA3 tissue library, colon
Content: genes co-expressed with the factor in samples of this tissue

Co-expressed genes (300):
CFAP107 NANOG MYCBPAP ZNF546 EYS ZNF681 WHAMMP2 PATE4 ZNF670-ZNF695 ZNF788P AL023806.1 ZNF426 C8orf34 CA5B RP11-74M13.4 ASB3 ZDHHC15 ZNF333 ZNF527 ZNF667 WTIP CTC-281F24.3 ZNF280D PGBD4 CTB-167G5.6
GPR82 ZNF675 MLANA KIAA2012 KCNB1 PINLYP TCF23 NEGR1 RHD ZSCAN30 GADL1 ZNF382 HTN3 CCDC125 STK33 POU5F2 SSTR2 DZANK1 GALR1 LDHAL6CP TRMT9B YWHAQP5 ZNF774 SLC19A4P ZNF726
UNC80 PCDHGA6 ZNF329 ODF2L HMGB1P39 KCNA7 OLA1P3 FAM241A P2RX5-TAX1BP3 KYNU TCTN1 OLAH VWA5B1 ZNF850 CCDC122 KCNG4 INTU CLN5 ASB18 SAG DRC8 ZFP82 FAM9B PKD1L2 CYSLTR1
HNRNPA1P54 LRRC2 NME7 SLC36A2 MTO1 EFCAB12 FAM228B MIPOL1 ORC4 ZNF100 FRK CACNA1A ZNF8 RPAP2 CFAP221 MTRFR NPAP1 HYPK RP11-386I23.1 ZNF611 TSPAN10 NUBPL CEP43 RP11-307A17.2 PXMP4
KIF6 REDIC1 TMEM212 YAF2 SMAD2 CYP3A43 ZNF765 TERB1 CSPG4P12 HELB ATP9B ZFP14 TMEM116 KLRD1 CFAP251 TMC2 BNIP3P28 ACTG1P9 CRPPA RP11-444E17.6 RP11-124L9.2 HTN1 CTC-543D15.1 TOGARAM2 WDPCP
PCDHA10 CYP1A2 RP11-9J18.1 NPFFR1 ZNF677 MCF2L2 C2orf81 CARF KIR3DX1 KLF2P4 FAM227A MAGI2 FBXL20 ZNF480 ZNF99 ZNF713 ZNF562 CACNG8 ARHGAP28 SFXN2 TEX9 ARL10 NIM1K RP11-169L17.3 RBM22P2
SLC16A7 ZNF26 TMEM213 MPV17L ZNF383 RP11-111M22.2 ZNF445 GOLGA8R TTC7B VENTXP4 RP11-226E21.4 PLA2G2C MORC4 RPS20P22 ZNF559 ZNF506 FOXL2NB RP5-1000K24.2 PRDM5 NOX5 CNDP1 CYB5R5 SRGAP1 AC008072.1 CFLAR
C3orf62 OR7D2 ZNF225 ZBTB8B ZNF766 BEND2 THAP6 LHFPL5 RP11-484L7.2 LCLAT1 ZNF470 SCD5 MDS2 CCDC30 ZNF519 CCNB3P1 RSPH3 SLC35E3 ABCA9 ICA1L AC000367.1 ZNF891 AC156455.2 CFAP74 DENND2C
RFTN2 DMC1 CRX FAM221A ATXN3 ZNF284 ZNF542P ZNF493 KCTD19 FAM47E STMND1 CYP4F8 ZNF626 TMEM78 CEACAM22P RILPL1 NIFKP4 PDE11A ZNF430 RP11-58E21.1 RP11-124D2.7 ANGPT4 RIPPLY3 MAB21L3 ZNF829
ZNF431 AGO3 SLFN12L FGF13 FTO NEDD4 ZNF268 ARHGAP22 ASPA ZNF835 FAM153CP PLEKHA5 LGI1 ALG11 EFCAB6 CCDC27 SVOP RPS6KA5 ANKRD30B AC110926.4 CA6 TRIM73 AKR1B15 RP5-961K14.2 RP11-646I6.3
OPRM1 GOLGA6L22 C4orf36 FRRS1L RP11-586D19.1 MTHFD2P1 ZNF554 TSPAN19 ATP1A4 EFCAB3 RP5-1198O20.5 RP11-24B13.2 SLC1A6 PIK3C3 LINC02210 CCDC144A IDO2 APOL4 PDE6A UNC13C SEC14L6 ZNF43 CYB5R4 ZNF791 RP11-77H9.1
RP1-34L19.1 LRCH3 KIAA1328 TMEM45A LA16C-431H6.6 CHST12 HERC4 TIGD1 MGAT4C MORN3 KB-1980E6.2 SYCP1 SHC4 KAT7 TCAF2 USP8 AP1M1 GSG1 CTD-2311M21.2 CCDC144BP ADAM32 PIAS2 TYW5 CTD-2554C21.2 SLC4A5
